Gene list: mucopolysaccharidosis iii
Species: Homo sapiens
Database: Harmonizome dataset DISEASES Text-mining Gene-Disease Association Evidence Scores
Description: A mucopolysaccharidosis characterized by a deficiency of the lysosomal enzyme resulting in incomplete breakdown of the heparan sulfate sugar chain. (Human Disease Ontology, DOID_12801)
Set type: disease
Association: gene-disease associations from automated text-mining of biomedical literature
Measurement: association by text-mining

Genes (30):
- SGSH (N-sulfoglucosamine sulfohydrolase)
- NAGLU (N-acetyl-alpha-glucosaminidase)
- GOLGA2 (golgin A2)
- ARSH (arylsulfatase family member H)
- ARMC9 (armadillo repeat containing 9)
- HGSNAT (heparan-alpha-glucosaminide N-acetyltransferase)
- SUMF1 (sulfatase modifying factor 1)
- GNS (glucosamine (N-acetyl)-6-sulfatase)
- M6PR (mannose-6-phosphate receptor, cation dependent)
- ZSCAN1 (zinc finger and SCAN domain containing 1)
- MZF1 (myeloid zinc finger 1)
- GPC5 (glypican 5)
- B4GALNT1 (beta-1,4-N-acetyl-galactosaminyltransferase 1)
- LAMP1 (lysosome associated membrane protein 1)
- MANBA (mannosidase beta)
- TFEB (transcription factor EB)
- SIX5 (SIX homeobox 5)
- EEF1A1P6 (eukaryotic translation elongation factor 1 alpha 1 pseudogene 6)
- GZMM (granzyme M)
- CAV2 (caveolin 2)
- NPC2 (NPC intracellular cholesterol transporter 2)
- EEF1A1 (eukaryotic translation elongation factor 1 alpha 1)
- IGF2R (insulin like growth factor 2 receptor)
- XYLT2 (xylosyltransferase 2)
- CLDN5 (claudin 5)
- NPC1 (NPC intracellular cholesterol transporter 1)
- PGK1 (phosphoglycerate kinase 1)
- XYLT1 (xylosyltransferase 1)
- ARSA (arylsulfatase A)
- OCLN (occludin)
